# Ventricular preexcitation

Organism: Homo sapiens
Source: DisGeNET, all sources
Class: Disease or Syndrome

Score 0.1 to 0.3 (12):
PRKAG2, MT-ATP6, MT-CO1, MT-CO3, MT-CYB, MT-ND1, MT-ND2, MT-ND4, MT-ND4L, MT-ND5, MT-ND6, NDUFS2

Score below 0.1, mostly text-mined (8):
APRT MFAP1 JAG1 CBS LAMP2 TBX2 TBX3 LOC102724560

UMLS: C0559106
